Acute Alcoholic Intoxication
Homo sapiens, Harmonizome dataset DisGeNET Gene-Disease Associations

Link: https://www.disgenet.org/browser/0/1/0/C0394996
Set type: disease
Association: gene-disease associations curated from genetic association studies
Measurement: genetic association by data aggregation from genome-wide association and other genetic association studies

Genes (7):
- EIF4A2 (eukaryotic translation initiation factor 4A2)
- TLR4 (toll like receptor 4)
- ADH1C (alcohol dehydrogenase 1C (class I), gamma polypeptide)
- IL6 (interleukin 6)
- GINS2 (GINS complex subunit 2)
- MFGE8 (milk fat globule EGF and factor V/VIII domain containing)
- ALDH2 (aldehyde dehydrogenase 2 family member)
